Organism: Mus musculus
Source: Mouse Genome Informatics, Mammalian Phenotype annotations of single-gene genotypes

Genes whose perturbation gives this phenotype (2):
- Fgfr1 (fibroblast growth factor receptor 1): Fgfr1<Hspy>/Fgfr1<+> PMID:15630379
- Emx2 (empty spiracles homeobox 2): Emx2<Pdo>/Emx2<+> PMID:15044845

Phenotype: absent incus lenticular process
missing the ovoid end of the incus that articulates with the head of the stapes; normally, it is attached to the long process by a thin strut or pedicle
Identifier: MP:0030398
Synonyms: absent processus lenticularis incudis
Parent terms: is a abnormal incus lenticular process morphology
